Organism: Rattus norvegicus
Source: MSigDB C2, Enrichment Map gene sets
Note: members projected from human orthologs

Genes (19):
- Sirt2 (sirtuin 2)
- Tubb2a (tubulin, beta 2A class IIa)
- Myod1 (myogenic differentiation 1)
- Sirt3 (sirtuin 3)
- Foxo4 (forkhead box O4)
- Foxo1 (forkhead box O1)
- Acss1 (acyl-CoA synthetase short-chain family member 1)
- Sirt1 (sirtuin 1)
- Fhl2 (four and a half LIM domains 2)
- Acss2 (acyl-CoA synthetase short-chain family member 2)
- Ppargc1a (PPARG coactivator 1 alpha)
- Cdkn1a (cyclin-dependent kinase inhibitor 1A)
- Bax (BCL2 associated X, apoptosis regulator)
- Tp53 (tumor protein p53)
- Foxo3 (forkhead box O3)
- Mef2d (myocyte enhancer factor 2D)
- Xrcc6 (X-ray repair cross complementing 6)
- Hdac4 (histone deacetylase 4)
- Crebbp (CREB binding lysine acetyltransferase)

Pathway: PID_HDAC_CLASSIII_PATHWAY
